mitral valve stenosis
Homo sapiens, Rat Genome Database disease ontology annotations

A mitral valve disease that is characterized by the narrowing of the orifice of the mitral valve of the heart.

Identifier: DOID:1754
Synonyms: mitral stenoses; mitral stenosis; mitral valve stenoses
Parent terms: is a mitral valve disease
Evidence codes: IAGP association of genotype and phenotype; IEP expression pattern

Genes annotated directly (5):
- TTN (titin): IAGP from ClinVar PMID:17576681; IAGP from ClinVar PMID:25741868
- IDUA (alpha-L-iduronidase): IAGP from ClinVar PMID:11735025
- IL10 (interleukin 10): IEP PMID:16155388
- KRT12 (keratin 12): IAGP from ClinVar PMID:20577595
- RAB5C (RAB5C, member RAS oncogene family): IAGP from ClinVar PMID:25741868
